GO term: FAD binding
Species: Pseudomonas aeruginosa PAO1
Database: Gene Ontology annotations
Description: Binding to the oxidized form, FAD, of flavin-adenine dinucleotide, the coenzyme or the prosthetic group of various flavoprotein oxidoreductase enzymes.
Identifier: GO:0071949
Synonyms: oxidized flavin adenine dinucleotide binding; oxidized flavine-adenine dinucleotide binding
Parent terms: is a flavin adenine dinucleotide binding
Aspect: molecular function
Evidence codes: IBA biological aspect of ancestor; IDA direct assay; IEA electronic annotation

Genes annotated directly (3):
- pobA (4-hydroxybenzoate 3-monooxygenase): enables, IDA PMID:15924424; IDA PMID:7939628; IEA
- PA4991 (hypothetical protein): enables, IDA PMID:26841760
- fhp (flavohemoprotein): enables, IEA; IBA

Genes annotated directly: enables, IEA (17):
PA5221 PA3026 phzS xdhA PA0317 PA3328 glcD glcE PA1932 PA4772 PA5327 murB pqsL pqsH PA4140 ubiH PA1416

Genes annotated directly: enables, IBA (5):
PA2345, phr, metF, PA2033, PA1022
